Organism: Caenorhabditis elegans
Source: Alliance of Genome Resources curated wild-type expression

Genes expressed here (3):
- ten-1 (EGF-like domain-containing protein;Teneurin-1;Tox-GHH domain-containing protein): (Nematoda Life Stage, in situ reporter) PMID:15936327
- egl-18 (Putative transcription factor egl-18): (Nematoda Life Stage, in situ reporter) PMID:11532911
- elt-6 (Transcription factor elt-6): (Nematoda Life Stage, in situ reporter) PMID:11532911

Structure: ABprpaappa
embryonic cell
Identifier: WBbt:0005940
Parent terms: is a embryonic cell
